# Myopia, Degenerative

Organism: Homo sapiens
Source: DisGeNET, all sources
Class: Disease or Syndrome

Score 0.1 to 0.3 (27):
LRP2, ASPA, BMP6, DHX15, FLI1, MIPEP, PML, PTPRD, PTPRN2, SFRP4, SNTB1, SPTBN1, SRPK2, VIPR2, ZNF536, ZEB2, TACC2, ZNF285, DENND1A, CLSTN2, SPATA22, NAV3, SAMD5, LINC02649, MIR100HG,
LINC02714, LINC01991

Score below 0.1, mostly text-mined (12):
ACTC1 CTNND2 HGF MYC MYP2 PLXNA2 RASGRF1 TIMP3 DKK1 GJD2 ZNF644 LAMA1

UMLS: C0154778
